Curated Gene Ontology annotations of one organism
Evidence codes: ISS sequence or structural similarity

mitochondrial inner membrane (cellular component, GO:0005743)
- MT-CYB (Cytochrome b): located in, ISS

Organism: Suricata suricatta
